# ubiquitin-independent protein catabolic process via the multivesicular body sorting pathway

Organism: Homo sapiens
Source: miEAA, miRPathDB GO Biological process mature

microRNAs (1):
hsa-miR-15a-5p
